# positive regulation of plasminogen activation

Organism: Mus musculus
Source: Gene Ontology annotations
Aspect: biological process
Evidence codes: IBA biological aspect of ancestor; IDA direct assay; IEA electronic annotation; ISO sequence orthology; ISS sequence or structural similarity

Any process that increases the rate, frequency or extent of plasminogen activation. Plasminogen activation is the process in which plasminogen is processed to plasmin.

Genes annotated directly (8):
- S100a10 (S100 calcium binding protein A10 (calpactin)): involved in, IEA; ISO
- F12 (coagulation factor XII (Hageman factor)): involved in, IEA; ISO
- Meltf (melanotransferrin): involved in, IEA; ISO
- Clec3b (C-type lectin domain family 3, member b): involved in, IDA PMID:12694198
- Anxa2 (annexin A2): involved in, IBA; IEA
- Eno1 (enolase 1, alpha non-neuron): involved in, ISO
- Plgrkt (plasminogen receptor, C-terminal lysine transmembrane protein): acts upstream of or within, IDA PMID:19897580 | involved in, IEA; IBA
- Hpn (hepsin): involved in, ISS; ISO

Identifier: GO:0010756
Parent terms: is a regulation of plasminogen activation; is a positive regulation of protein processing
Regulates: positively regulates plasminogen activation
